GO term: intermediate-density lipoprotein particle clearance
Species: Rattus norvegicus
Database: Gene Ontology annotations
Description: The process in which a intermediate-density lipoprotein particle is removed from the blood via receptor-mediated endocytosis and its constituent parts degraded.
Identifier: GO:0071831
Synonyms: IDL clearance
Parent terms: is a triglyceride-rich lipoprotein particle clearance
Aspect: biological process
Evidence codes: ISO sequence orthology; ISS sequence or structural similarity

Genes annotated directly (1):
- Apoe (apolipoprotein E): involved in, ISS; ISO
